GO term: 3-demethoxyubiquinone 3-hydroxylase (NADH) activity
Species: Aspergillus nidulans FGSC A4
Database: Gene Ontology annotations
Description: Catalysis of the reaction: a 5-methoxy-2-methyl-3-(all-trans-polyprenyl)benzoquinone + NADH + O2 = a 3-demethylubiquinone + NAD+ + H2O.
Identifier: GO:0160224
Synonyms: 5-methoxy-2-methyl-3-(all-trans-polyprenyl)benzoquinone,NADH:oxygen oxidoreductase (5-hydroxylating) activity
Parent terms: is a oxidoreductase activity, acting on paired donors, with incorporation or reduction of molecular oxygen, NAD(P)H as one donor, and incorporation of one atom of oxygen
Aspect: molecular function
Evidence codes: IBA biological aspect of ancestor; IEA electronic annotation

Genes annotated directly (1):
- COQ7: enables, IBA; IEA
